# mitotic spindle midzone (GO:1990023)

Organism: Caenorhabditis elegans
Source: WormEnrichr library GO Cellular Component AutoRIF Predicted zscore
Set type: genes predicted for the term from their co-expression with genes already linked to it

Genes (200):
hrpr-1, nmy-2, cdl-1, gsox-1, Y57A10A.31, mcm-2, smc-6, T19B4.5, npp-10, taf-2, cdk-2, mep-1, mex-1, pola-1, spt-5, ccep-97, pole-1, D1044.6, apc-1, mat-1, sas-1, arid-1, mcm-7, him-1, ced-3,
pig-1, atm-1, lat-1, mut-7, ubr-5, K12D12.5, cye-1, klp-18, lem-3, F59E12.1, C50F2.2, C32D5.10, knl-1, Y77E11A.7, F33E11.3, nefr-1, rsa-2, swsn-4, npp-5, prp-8, xpo-1, wdr-5.3, rbm-26, lem-4, Y48G1C.8,
zen-4, unc-40, kle-2, dna-2, set-9, hrpu-1, rcor-1, srgp-1, swsn-7, let-418, egg-5, ect-2, lex-1, mcd-1, smc-4, uba-2, npp-21, T07C4.3, ifet-1, W04A8.6, athp-1, npp-8, M04F3.5, hsr-9, lin-36,
lin-13, hat-1, rga-4, par-3, lin-35, tam-1, trr-1, gei-6, aspm-1, hcf-1, scc-1, npp-6, npp-3, set-2, mcm-4, klp-19, mre-11, apc-17, Y119C1A.1, sup-17, sep-1, npp-7, glp-1, rod-1, efl-1,
cdc-5L, citk-1, ztf-20, set-21, F31F6.3, scc-2, capg-1, ani-1, unc-71, smgl-2, lin-5, dsh-2, rnr-1, tba-1, zyg-12, phf-10, snrp-200, mcm-3, emb-5, apr-1, rha-1, bltp-2, hcp-4, sumv-1, pcmd-1,
ccr-4, pold-1, snpc-4, plk-1, hcp-1, C49F5.6, C50B6.3, Y53F4B.9, spdl-1, orc-4, mel-28, tlk-1, brf-1, hcp-2, egg-6, morc-1, dpy-28, smc-3, dnsn-1, spt-16, npp-14, pid-5, pbrm-1, egg-4, sur-2,
ergo-1, nasp-2, nos-1, swsn-2.2, spd-5, dog-1, citk-2, pqe-1, rif-1.1, wee-1.3, isw-1, zyg-9, ced-9, puf-10, let-711, ama-1, cyk-4, icp-1, orc-1, hrpf-2, rga-3, mip-2, pqn-59, top-2, mcm-10,
ulp-2, ppm-1.D, hcp-6, T07F8.4, sftb-1, sin-3, gpr-2, par-4, T19H12.2, hrde-1, gon-4, tim-1, trcs-2, C08F8.3, sinh-1, B0511.12, scc-3, let-99, F12F6.1, lin-54, hira-1, attf-3, mes-4, nemp-1, maph-1.2
